Organism: Rattus norvegicus
Source: Gene Ontology annotations
Aspect: molecular function
Evidence codes: IEA electronic annotation

Genes annotated directly (1):
- Cth (cystathionine gamma-lyase): enables, IEA

GO term: L-cysteine desulfhydrase activity
Catalysis of the reaction: L-cysteine + H2O = hydrogen sulfide + pyruvate + NH4+ + H+.
Identifier: GO:0080146
Parent terms: is a carbon-sulfur lyase activity
